# heart morphogenesis

Organism: Bos taurus
Source: Gene Ontology annotations
Aspect: biological process
Evidence codes: IBA biological aspect of ancestor; IEA electronic annotation; ISA sequence alignment; ISS sequence or structural similarity

The developmental process in which the heart is generated and organized. The heart is a hollow, muscular organ, which, by contracting rhythmically, keeps up the circulation of the blood.

Genes annotated directly (8):
- BMP4 (bone morphogenetic protein 4): involved in, IEA; IBA
- CCM2L (CCM2 like scaffold protein): involved in, IBA
- CHD7 (chromodomain helicase DNA binding protein 7): involved in, IBA; IEA
- FKBP1A (FKBP prolyl isomerase 1A): involved in, ISA PMID:11341768
- MESP1 (mesoderm posterior bHLH transcription factor 1): involved in, IBA
- MESP2 (mesoderm posterior bHLH transcription factor 2): involved in, IBA
- NIPBL (NIPBL cohesin loading factor): involved in, IBA; IEA
- TGFB2 (transforming growth factor beta 2): involved in, ISS

Genes annotated directly: involved in, IEA (9):
- A0A3Q1NI96
- ALPK2 (alpha kinase 2)
- DCHS1 (dachsous cadherin-related 1)
- FAT4 (FAT atypical cadherin 4)
- FLRT2 (fibronectin leucine rich transmembrane protein 2)
- GATA4 (GATA binding protein 4)
- HTR2B (5-hydroxytryptamine receptor 2B)
- LOC539323 (protocadherin-23)
- NOTCH3 (notch receptor 3)

Further genes annotated to more specific terms (81):
S1PR1, ILK, SHOX2, TGFBR1, SEMA3C, EFNA1, ADAMTS5, ADPRHL1, PLXND1, MYLK2, MED1, GATA6, PRICKLE1, ROBO2, FOXH1, DVL1, NOG, CITED2, RYR1, TEK, HAND2, DLL1, BMP7, ANKRD1, MYH7,
PROX1, TNNI3, CPE, GATA3, GJA1, ID2, EDNRA, TBX2, SNAI1, RBM20, SOX17, DNAAF1, MEGF8, BMP10, HAS2, MEF2C, DVL2, BMPR2, NPY1R, HES1, EDN1, SMO, ADAMTS19, SMAD2, EMP2,
CCDC40, LRP2, IHH, ZFPM2, RYR2, MYL2, ADGRG6, TCAP, NPHP3, NOTCH2, TBX20, MICAL2, TGFB1, SLIT3, ACVRL1, GATA5, POU4F1, NOTCH1, HAND1, DSP, HEYL, ENG, JAG1, NRP2, TGFBR3,
GJA5, FOXF1, SMAD7, WNT5A, VANGL2, ELN

Identifier: GO:0003007
Parent terms: is a animal organ morphogenesis; part of heart development
Child terms with annotated genes: cardiogenic plate morphogenesis (1); embryonic heart tube morphogenesis (23); outflow tract morphogenesis (31); endocardial cushion morphogenesis (13); cardiac chamber morphogenesis (47); growth involved in heart morphogenesis (4); cardiac muscle tissue morphogenesis (24); cardiac epithelial to mesenchymal transition (9); heart formation (8); cell adhesion involved in heart morphogenesis (2)
